Organism: Xenopus laevis
Source: Gene Ontology annotations
Aspect: biological process
Evidence codes: IEA electronic annotation

Genes annotated directly: acts upstream of or within, IEA (4):
edc4.S, edc4.L, edc3.S, edc3.L

GO term: deadenylation-independent decapping of nuclear-transcribed mRNA
Cleavage of the 5'-cap of a nuclear-transcribed mRNA that is independent of poly(A) tail shortening.
Identifier: GO:0031087
Synonyms: deadenylylation-independent decapping
Parent terms: is a mRNA methylguanosine-cap decapping; part of nuclear-transcribed mRNA catabolic process, deadenylation-independent decay
